Gene list: octreotide
Species: Homo sapiens
Database: Harmonizome dataset GeneRIF Biological Term Annotations
Description: A homodetic cyclic peptide that has formula C49H66N10O10S2. (Chemical Entities of Biological Interest Ontology, CHEBI_7726)
Set type: biological term
Association: gene-biological term associations from literature-supported statements describing functions of genes
Measurement: association by literature curation

Genes (17):
- CTNNB1 (catenin beta 1)
- UGT1A1 (UDP glucuronosyltransferase family 1 member A1)
- SSTR4 (somatostatin receptor 4)
- CALCA (calcitonin related polypeptide alpha)
- SST (somatostatin)
- AIP (AHR interacting HSP90 co-chaperone)
- ACE (angiotensin I converting enzyme)
- CHGA (chromogranin A)
- UGT1A6 (UDP glucuronosyltransferase family 1 member A6)
- SSTR3 (somatostatin receptor 3)
- GHRL (ghrelin and obestatin prepropeptide)
- SSTR1 (somatostatin receptor 1)
- CSNK2A1 (casein kinase 2 alpha 1)
- SSTR2 (somatostatin receptor 2)
- TP53 (tumor protein p53)
- GSK3B (glycogen synthase kinase 3 beta)
- SSTR5 (somatostatin receptor 5)
